Gene class: Cell line expression cluster 14: Myeloid leukemia - Innate immune response
Species: Homo sapiens
Database: Human Protein Atlas

Genes (453):
ACR, ACRBP, ACSS1, ADGRA2, ADGRG5, AGAP2, AGO4, AGTPBP1, AIF1, ALG1L2, ALOX5AP, AMPD3, ANGPT1, ANKRD35, AP5B1, APAF1, ARHGAP22, ARHGAP4, ARHGAP45, ARHGAP9, ARL5C, ARL8B, ARMH1, ARRB1, ARRB2,
ATG16L2, ATP8B3, ATP8B4, AZU1, BAZ2B, BEX1, BPI, C10orf105, C11orf21, C16orf54, C19orf38, C1orf162, C1QC, C1QTNF4, C20orf203, C9orf43, CALHM6, CALN1, CARD9, CASS4, CAT, CCDC159, CCDC175, CCL23, CCRL2,
CD209, CD244, CD300LB, CD300LF, CD33, CD34, CD68, CDRT15L2, CEACAM4, CEACAM8, CEBPA, CEBPD, CFAP210, CFD, CFP, CHCT1, CHRFAM7A, CITED4, CLEC10A, CLEC12A, CLEC12B, CLEC1A, CLEC1B, CLEC2A, CLEC2B,
CLEC4G, CLEC5A, CLEC9A, CLTCL1, CNST, COL23A1, COL24A1, CRISP2, CSF1R, CSF3R, CSRP3, CST7, CTSG, CXCR2, CYP46A1, CYSLTR1, CYTL1, DCANP1, DEF6, DEFA1, DEFA3, DEFA4, DEFB1, DEFB121, DGKZ,
DGLUCY, DMXL2, DOK2, DPEP2, DPEP3, DRC8, DYNLT5, DYTN, EFCC1, EFHC2, EGFL7, ELANE, EMB, ENSG00000255730, ENSG00000260861, ENSG00000269711, ENSG00000273088, ENSG00000279073, ENSG00000281039, ENSG00000285245, ENSG00000289768, EXOC3L1, EXOC3L2, F13A1, FAM78A,
FAR2, FBXO4, FCAR, FCGR1A, FCGR3A, FCGR3B, FCN1, FES, FHL3, FLT3, FOXD4L1, FPR2, FRAT1, FRAT2, FRY, FTCDNL1, FUT4, FUT7, GALNTL6, GANC, GAPT, GFI1, GGTLC2, GHRL, GIPC3,
GOLGA8H, GOLGA8J, GOLGA8K, GOLGA8M, GOLGA8N, GOLGA8O, GOLGA8Q, GOLGA8R, GOLGA8T, GPR21, GPSM3, GPX1, GRIFIN, GRIK5, GSX1, HACD4, HAL, HCST, HHEX, HHLA2, HK3, HLX, HOXA6, HOXA9, HPGDS,
HRH2, HRH4, HSD17B11, HSH2D, HTR1F, ICAM3, IGHD2-15, IGHD2-8, IGHD3-10, IGHD3-16, IGHD3-22, IGHD3-3, IGHD3-9, IGHJ1, IGSF6, IKBKB, IL10RB, IL17RA, IL27RA, INAFM2, INO80D, IQSEC3, IRAK3, IRF2BP2, IRX3,
ITGA9, ITGAM, ITGB2, IZUMO2, KCNAB2, KCNE5, KCNK17, KCNN2, KIAA0930, KLRF1, KLRG1, LAIR1, LAMP5, LDLRAD2, LGALS12, LGALS9, LILRA1, LILRA5, LILRB2, LINC02218, LKAAEAR1, LMO2, LOC127898562, LPAR4, LPO,
LRMDA, LRRC37A3, LRRC63, LST1, LY86, LYL1, LYST, LYZ, MACROH2A1, MAN2B1, MAPK12, MAPKAPK3, MATK, MCEMP1, MCTP1, MEFV, MFNG, MFSD1, MNDA, MNX1, MPO, MROH7, MS4A14, MS4A3, MS4A4E,
MS4A6A, MS4A7, MT1G, MYBPH, MYO1F, MYOZ3, NAIP, NBEAL2, NFAM1, NIPSNAP3B, NLRC4, NLRP12, NLRP3, NME8, NMNAT3, NMS, NMUR1, NRIP1, NRROS, NRXN2, NUDT7, NWD1, NXF3, NXT2, NYNRIN,
OAZ1, OLIG1, OOSP1, OPRK1, OPRL1, OR2B11, OR2L13, OR52N2, OR9A4, ORAI1, OSCAR, P2RY13, P2RY2, PADI4, PARP8, PARVB, PARVG, PBX3, PCYOX1L, PGK2, PGLYRP1, PHF7, PIGBOS1, PILRA, PIWIL4,
PLA2G2C, PLAC8, PLCB2, PLPPR3, PNPLA1, PPIAL4C, PPIAL4H, PPIP5K2, PPM1F, PPP1R27, PPP1R3G, PRAM1, PROK2, PRSS57, PRTN3, PSTPIP1, PTCHD3, PTGES3L, PTGES3L-AARSD1, PTX4, PXK, PYCARD, QTGAL, RAB27B, RAB37,
RAB44, RAB7B, RAD9B, RASAL3, RASGRP4, RASSF4, RELT, RETN, RFX8, RGL4, RGS18, RGS19, RILPL2, RNASE2, RNASE3, RNASE6, RNASE9, RNF166, RNF175, RNF220, RNF24, ROPN1L, RXFP2, SERPINB1, SERPINB10,
SERPINB8, SERPINI2, SFMBT2, SGK3, SHANK3, SIGLEC1, SIGLEC7, SIPA1, SIRPB1, SIRPB2, SIRPD, SLC15A2, SLC22A15, SLC22A16, SLC22A4, SLC26A8, SLC2A5, SLC66A1, SLC75A1, SMIM24, SNAI3, SOWAHD, SPATA31F3, SPATC1, SPI1,
SPINK2, SPINT3, SPN, SPNS3, SRGN, ST3GAL3, STAB1, STAR, STARD5, STARD9, STK10, STXBP2, SUFU, SVOPL, SYNGAP1, SYTL1, TAOK3, TARM1, TBKBP1, TBXA2R, TBXAS1, TCF23, TCP10L, TENT5A, TESMIN,
TEX51, TFAP2E, TGFB1, TGM5, TIFAB, TIPE2, TLR2, TLR8, TMC8, TMEM121B, TMEM170B, TMEM71, TMIGD2, TNFSF13B, TOP1MT, TRBV12-5, TRBV28, TRGJP, TRGJP1, TRGJP2, TRGV10, TRPM2, TSGA10IP, TSGA13, TSKS,
TSPAN16, TSPAN32, TSPOAP1, TXK, VAMP8, VASH1, VAV1, VENTX, VIT, VSIG4, VSTM1, WAS, WDFY2, WDR49, WNT8A, ZBTB16, ZEB2, ZFP36L2, ZFP92, ZMYM6, ZNF366, ZNF438, ZNF467, ZNF516, ZNF521,
ZNF710, ZNF792, ZNF830
